Organism: Mus musculus
Source: miEAA, GO Annotations indirect mature

microRNAs (4):
mmu-miR-301b-3p, mmu-miR-190a-5p, mmu-miR-503-5p, mmu-miR-19b-3p

microRNA set: negative regulation of follicle-stimulating hormone secretion (GO:0046882)
